Organism: Homo sapiens
Source: Harmonizome dataset Pathway Commons Protein-Protein Interactions
Set type: interacting protein
Association: protein-protein associations from low-throughput or high-throughput protein-protein interaction data
Measurement: association by data aggregation

Genes (114):
BUB1B, KNL1, AHSG, IGHG2, SPTLC2, KIAA0753, GRIA1, TTR, CALR, PLG, SPC25, NDC80, CP, NID1, F13A1, KHDRBS2, APOC3, SPC24, NSL1, A1BG, GRIA3, CFH, APOA2, ANXA7, UBC,
CDH5, APCS, GRB7, SYK, APOE, TF, PON3, APOC1, FGA, SERPINA1, TK1, APOA4, PTK2, GC, GRIA2, UBE2L3, HRG, PTPN1, FN1, PIGR, LPA, ORM2, A2M, CLU, PON1,
F13B, C9, OPTN, PMF1, F2, FBLN1, KIRREL1, C1R, ALB, IGLC2, APOC2, PROC, SMN2, ITIH1, DNA2, SAA4, DUOX1, FGG, GCC2, EPYC, SAA2, HP, SERPINC1, GRIA4, KLK6,
C3, LUM, C4BPA, C4A, ASB6, CD5L, HPR, ASB7, IGFALS, CFB, VTN, APOM, NUF2, C6, SHBG, DSN1, COL6A6, SERPIND1, ASPM, KNG1, ITIH4, PIK3R3, C1S, APOA1, ITIH2,
BUB1, AMBP, MIS12, CDKN1A, PROS1, LBP, TRIM33, IGLL5, KLC1, CSNK2B, ZWINT, SERPINA5, AIMP2, C4BPB

Gene set: FGB
fibrinogen beta chain. The protein encoded by this gene is the beta component of fibrinogen, a blood-borne glycoprotein comprised of three pairs of nonidentical polypeptide chains. Following vascular injury, fibrinogen is cleaved by thrombin to form fibrin which is the most abundant component of blood clots. In addition, various cleavage products of fibrinogen and fibrin regulate cell adhesion and spreading, display vasoconstrictor and chemotactic activities, and are mitogens for several cell types. Mutations in this gene lead to several disorders, including afibrinogenemia, dysfibrinogenemia, hypodysfibrinogenemia and thrombotic tendency. Alternatively spliced transcript variants encoding different isoforms have been found for this gene. [provided by RefSeq, Jun 2014] (NCBI Entrez Gene Database, 2244)
Link: http://www.ncbi.nlm.nih.gov/gene/2244
